# FOXM1 Signaling in Prostate Cancer

Organism: Homo sapiens
Source: Enrichr library Elsevier Pathway Collection
Set type: genes taking part in a curated pathway
Resource: http://www.transgene.ru/disease-pathways/

Genes (11):
NEK2 PLK1 CDKN1A CDK4 CDKN2A CCNB1 CCNA2 CDC25B CDKN1B CDK1 FOXM1
